Sertoli cell development (GO:0060009)
Mus musculus, miEAA, GO Annotations indirect mature

microRNAs (34):
mmu-let-7b-5p, mmu-miR-124-3p, mmu-miR-124-5p, mmu-miR-145a-5p, mmu-miR-15a-5p, mmu-miR-17-5p, mmu-miR-19b-3p, mmu-miR-202-3p, mmu-miR-202-5p, mmu-miR-210-3p, mmu-miR-223-3p, mmu-miR-26a-5p, mmu-miR-297a-5p, mmu-miR-3093-5p, mmu-miR-3102-3p, mmu-miR-324-3p, mmu-miR-329-3p, mmu-miR-343, mmu-miR-3473c, mmu-miR-362-3p, mmu-miR-466f-3p, mmu-miR-466h-5p, mmu-miR-466i-3p, mmu-miR-466j, mmu-miR-466m-3p,
mmu-miR-466m-5p, mmu-miR-466n-5p, mmu-miR-466o-3p, mmu-miR-503-5p, mmu-miR-669m-5p, mmu-miR-712-5p, mmu-miR-742-3p, mmu-miR-7b-5p, mmu-miR-9-5p
